Organism: Homo sapiens
Source: miEAA, miRPathDB GO Biological process mature

microRNAs (1):
hsa-miR-148a-3p

microRNA set: histone H3-S10 phosphorylation
